Organism: Rattus norvegicus
Source: Gene Ontology annotations
Aspect: biological process
Evidence codes: IMP mutant phenotype; ISO sequence orthology

Genes annotated directly (5):
- Park7 (Parkinsonism associated deglycase): involved in, ISO
- Parp1 (poly (ADP-ribose) polymerase 1): involved in, IMP PMID:17347665
- Prnp (prion protein): involved in, IMP PMID:34246750
- Prodh1 (proline dehydrogenase 1): involved in, ISO
- Trem2 (triggering receptor expressed on myeloid cells 2): involved in, ISO

Further genes annotated to more specific terms (20):
AABR07001519.1, Adcy10, Akt1, Atf4, Cpe, Ctnnb1, Fbxo7, Fbxw7, Fgf2, Fzd1, Hif1a, Il10, Mcl1, Mmp2, Nono, Pink1, Prkn, Pycr1, Ralbp1, Wnt1

GO term: regulation of oxidative stress-induced neuron intrinsic apoptotic signaling pathway
Any process that modulates the frequency, rate or extent of oxidative stress-induced neuron intrinsic apoptotic signaling pathway.
Identifier: GO:1903376
Synonyms: regulation of neuron intrinsic apoptotic signaling pathway in response to oxidative stress
Parent terms: is a regulation of neuron apoptotic process; is a regulation of oxidative stress-induced intrinsic apoptotic signaling pathway
Regulates: regulates neuron intrinsic apoptotic signaling pathway in response to oxidative stress
Child terms with annotated genes: negative regulation of oxidative stress-induced neuron intrinsic apoptotic signaling pathway (16); positive regulation of oxidative stress-induced neuron intrinsic apoptotic signaling pathway (5); regulation of hydrogen peroxide-induced neuron intrinsic apoptotic signaling pathway (3)
